MAVS in Antiviral Innate Immune Response in Myocarditis
Homo sapiens, Enrichr library Elsevier Pathway Collection

Set type: genes taking part in a curated pathway
Resource: http://www.transgene.ru/disease-pathways/

Genes (22):
- BAD (BCL2 associated agonist of cell death)
- BCL2L1 (BCL2 like 1)
- CHUK (component of inhibitor of nuclear factor kappa B kinase complex)
- CXADR (CXADR cell adhesion molecule)
- IFIH1 (interferon induced with helicase C domain 1)
- IFNA1 (interferon alpha 1)
- IFNB1 (interferon beta 1)
- IKBKB (inhibitor of nuclear factor kappa B kinase subunit beta)
- IKBKE (inhibitor of nuclear factor kappa B kinase subunit epsilon)
- IKBKG (inhibitor of nuclear factor kappa B kinase regulatory subunit gamma)
- IRF3 (interferon regulatory factor 3)
- IRF7 (interferon regulatory factor 7)
- MAP3K7 (mitogen-activated protein kinase kinase kinase 7)
- MAVS (mitochondrial antiviral signaling protein)
- NFKBIA (NFKB inhibitor alpha)
- RIGI (RNA sensor RIG-I)
- TBK1 (TANK binding kinase 1)
- TICAM1 (TIR domain containing adaptor molecule 1)
- TICAM2 (TIR domain containing adaptor molecule 2)
- TLR3 (toll like receptor 3)
- TRAF3 (TNF receptor associated factor 3)
- TRAF6 (TNF receptor associated factor 6)
